Organism: Homo sapiens
Source: Harmonizome dataset HMDB Metabolites of Enzymes
Set type: metabolite
Association: protein-metabolite associations by manual literature curation
Measurement: association by literature curation

Genes (26):
APOC2 CEL CES1 DGAT1 DGAT2 GPAT3 LIPC LIPE LIPF LIPG LPL MGLL MOGAT1 MOGAT2 MOGAT3 MTTP P4HB PLB1 PLIN4 PNLIP PNLIPRP1 PNLIPRP2 PNLIPRP3 PNPLA2 PNPLA3
PNPLA4

Gene list: TG(20:5(5Z,8Z,11Z,14Z,17Z)/18:1(9Z)/20:5(5Z,8Z,11Z,14Z,17Z))[iso3]
Link: http://www.hmdb.ca/metabolites/HMDB10533
